# outcome

Organism: Homo sapiens
Source: Harmonizome dataset GeneRIF Biological Term Annotations
Set type: biological term
Association: gene-biological term associations from literature-supported statements describing functions of genes
Measurement: association by literature curation

Genes (1175):
MS4A1, HLA-C, PLAT, PTPN22, GATA2, HSD11B2, CHD5, SNAI2, PDCD1, JADE1, LTA, CASP8AP2, PACRG, ADGRL3, CXCL10, CLU, KRAS, SLC4A2, MMP1, SLC28A3, ABRAXAS1, ERBB2, ILK, FLT4, PRDM1,
TOP2A, ACP1, BCL2A1, MET, DRD4, AGTR2, BCL2, ZBTB7A, ANXA1, NSD2, MN1, TLR1, ACTN4, FOXM1, HLA-A, KRT8, CD44, STAT3, SATB1, HP, CTSL, AMFR, SNCG, GFRA3, KISS1,
MIR337, P2RX7, GART, MIR214, PKM, MICA, RBP4, UTS2, GDF15, DRD3, EPHB2, GATA5, SIX1, HSD17B4, PKP3, ADD1, HNF1A, NPM1, ERCC2, CD48, OXTR, MTA1, SMAD3, GPNMB, UGT1A7,
MEF2A, FCGR3A, PAPPA, LTBP1, PRG2, YY1, IL12B, LIF, PGF, GSTM1, AHI1, CX3CL1, HTRA2, FBXW7, IFNL3, FOLR1, SAT1, CNR2, DKK3, GNB3, MMP9, TOX3, STEAP1, UBE2I, DUOX2,
LGALS1, BRCA1, POSTN, SPINK7, FASN, CD68, ASXL1, COMT, VEGFC, BAALC, SLC25A20, ADAMTS13, BAG3, JUP, ERG, LGALS3, PAX5, CSF1, S1PR1, NOXA1, TEKT2, SHOX, CD244, NDRG2, GATA6,
FABP7, ERCC1, ARHGAP29, CD14, ROCK1, NOD2, RB1, JAK2, STIP1, LDHB, GALNT14, ESR1, CAPN2, CRYGD, PSMD4, IL12RB2, PMEL, AGTR1, TP73, FOXA1, ALAD, HDAC6, S100A1, EPHX2, PES1,
LTB4R2, NLRP1, CTTN, NGFR, COL7A1, SENP2, PRAME, TRAF2, CXCL16, BMP4, FABP4, ITGAM, ATP6V1H, PHLDA1, SPHK1, HLA-E, SMAD5, APC, CACNA1C, COL1A2, MMP12, MMP8, CSE1L, HLA-DQB1, SERPINB5,
PRKCZ, C4BPA, MAGED4B, RRM2, RHOBTB2, IL2RA, GNAQ, IL23R, MERTK, IL10RA, SSTR5, IL18, PRKN, MAGEA4, SMAD4, EDN1, MME, RELB, FKBP10, KIR2DL3, AOC3, GNA11, SYCP3, CLTC, UCHL5,
EDN3, PLXNB1, GJA1, RET, NOTCH1, XRCC5, CAV1, PIK3CA, F2R, APOE, CCND1, SOD2, BGLAP, EPHA2, SDC3, CD40LG, TLR4, DOCK8, KRT19, CASP8, KAT8, AGER, HSD17B2, ELAVL1, FLT1,
EXOSC3, VEGFA, ABCC3, P2RY12, TSLP, PIWIL1, XRCC1, GYPC, SMAD1, PTP4A3, TFRC, MIR106B, SLC25A27, NME1, FGB, DTNBP1, PRM1, MMP10, MIR126, ALCAM, SCN2A, PTPRC, IRF1, POLE, TYMS,
THBD, VHL, RUNX2, BCL2L10, RANBP2, ARHGEF12, GNAS, TNFRSF1A, TK1, SOCS1, HUNK, PTX3, ALK, UBA1, MMP14, SNAI1, FCGR2A, TLR3, TEX101, MECOM, RPS6KA2, TIMP1, GRB2, PRM2, NFE2L2,
CEBPB, ZNF423, IL20, CLOCK, MIR187, AGL, MUC5AC, ZAR1, EIF2AK2, INSIG2, SOCS4, RPS6KB1, CDH3, HARS1, CYLD, PTPN11, LRRK2, HOXA4, BTBD7, CLDN18, KRT18, F3, CLEC4M, ACLY, SLC2A3,
TCF7L2, DCUN1D1, F11R, KCNA1, ABCC4, RECK, PRL, CALU, CAMK4, MYOD1, MSN, EML4, SGK3, HDAC1, CEACAM5, IL6, TRA2B, FOXL2, IFIH1, RBL2, LLGL1, TGFBR2, IGFBP2, SUMF1, HSPA1A,
PDCD4, MIR508, CTNND1, C5, ADCYAP1, ALOX12, AR, ITIH5, ERBB3, IL18BP, OAS3, CXCR3, PELP1, POLR1G, PTK6, CHRNA3, NQO1, CD33, MIR15A, GFRA1, GLI3, SHC3, PER3, BTNL2, CCR6,
ATG5, ARTN, MAPK1, PPARA, STAR, PSMD9, E2F1, PROS1, FADD, KRT7, CDKN1A, KMT2E, CTAG1B, EFNA2, IRF3, MMAA, CEBPA, AMH, CFTR, PF4V1, ZEB2, SCN1A, CX3CR1, GSTA2, ABCA3,
MASP2, KIR2DL1, COPS5, MGMT, RAN, KIR2DS1, CBL, TSC1, FURIN, CD8A, PTRH2, KIT, AZGP1, RRM2B, CD82, TFPI2, CXCR4, PTGER1, NFATC2, KRT17, VWF, NR5A1, ENO2, GJB2, ASAP3,
TOMM34, CYP2D6, SDHB, PPP1R13L, GSK3B, TLR9, TNFSF13, EDNRA, CRYAB, RIN1, CLDN1, LOXL2, DDX3X, CCL22, HSPA4, MAOA, MIR150, MIR17, GDAP1, CHI3L1, PTTG1, PSMB10, RHOT1, MX1, COL18A1,
OPRM1, TGFBR1, MEIS1, UTS2R, NTRK1, ANKH, TNFSF11, ADAM29, REG1A, CD209, IL12RB1, MAGEA3, MIR100, JAK1, WNT5A, SIRT6, ASF1B, GRPR, FOXP3, IL2, GSTT1, MYH7, MIR16-1, DNAJC6, SOD1,
TIMP2, ALB, MAOB, PRKCB, CNR1, XIRP1, CCL20, MYT1L, PAFAH1B1, PICALM, PLAU, AMBRA1, SNCA, PGC, KLK15, RIPK3, SCGB2A1, KMT5A, CATSPER2, UGT1A1, WFDC2, ZAP70, TP53, WT1, ZEB1,
FSHR, PGR, MYBPC3, FCN2, LTF, KLK10, BIN1, TNNI1, FBLN5, VDR, NRAS, TREML1, BRAF, SOX9, ADIPOQ, HOGA1, DNMT3B, TFAM, SFRP2, PPARGC1A, BECN1, DLX5, KLK3, HRAS, A2M,
IL1B, TLR2, ADCYAP1R1, MIR502, TKTL1, WASF2, MIR210, EIF5A2, CSF3, ETV1, IFNG, LCN2, IL22, IL1RN, CDKN2B, NOTCH3, VIPR1, DCX, RHOC, SMN2, MAML2, PPP1R9B, SDF4, PTEN, SH3GLB1,
CD40, NPPB, STARD10, HBA1, MSH2, MAP2K1, GSTA1, PRKAA1, IL23A, RELA, APEX1, BMP2, PDPN, FAAH, DCPH1, CYP3A5, REG4, TAS2R38, DNMT3A, CHRNA4, EFNA1, SLC19A2, ANXA10, CUX1, SIRT3,
MIR155, MIRLET7A3, SCGN, BDNF, OLR1, AGXT, RAD51, ACY1, F7, NOS3, TLR5, TNFRSF11B, CNGA3, KEAP1, ADM, RPS20, MYC, GFAP, GPI, SMPD1, FABP5, HLA-DQA1, JAK3, LEPQTL1, DDAH1,
SLC5A8, MLLT10, CDX2, TPO, ECM1, DCC, SRC, C3, ABL1, TFE3, MAPT, RUNX1, EIF4E, CCR10, FRZB, CLDN7, NF1, MTM1, PTGS2, RBBP8, ITGB3, IDH1, EGFR, NCR1, CLDN4,
IL1A, CASR, KLK13, SOX2, EIF2S1, TYMP, BSG, BPI, MSMB, CRMP1, NOP16, NLRP3, MACC1, TBC1D25, ADAM8, ID3, CD80, CCR4, CDKN2C, C4A, MPO, PRSS1, ABCC2, EIF4EBP1, CD274,
FYN, UCHL1, MMP3, MGAT5, CD163, CCR7, PDIA3, CDK4, CD276, NR3C1, NTRK2, MIR205, BCL2L1, CD38, SRA1, INHA, CD28, CADM1, EEF1D, CYP2C19, MAP1LC3A, DHFR, LHCGR, FTL, TWIST1,
MTAP, MSX2, TADA3, FOXO1, CTNNA1, OAS2, NKX2-1, SDC1, IMPDH2, MBTPS2, RUNX1T1, ATP7B, SETD7, ULK1, BMI1, TFF3, MC1R, CD79B, HTRA1, B3GAT1, LEF1, RNF216, HSD17B14, MVP, ENG,
CRP, CCL2, LYVE1, LAT2, GALNT9, DUSP1, GABRB2, CCKBR, ITLN1, BACE1, OXT, GPX3, CCND3, PDGFRA, GUCY2D, MIR146A, IDO1, TNNT1, C4B, TERT, EIF4B, COL4A5, CXCR2, ANKK1, SEMA3C,
XPC, ALDH1A1, SMOX, MLH1, TGFB3, VAV3, MTHFR, MCM3, CENPH, CALCA, TSPAN13, TLR10, HOXB9, CD46, G6PD, FKBPL, ANGPT2, HMGB1, ESM1, CFLAR, HSPB1, JAG1, LPL, MIR335, GALNT8,
CXCL12, FABP3, IDH2, MCM7, TNNI3, PTPN13, MIR29C, ZIC2, F2, ANG, FCHSD2, UNC13D, GAST, ABCG2, PTK2, ICAM1, TEK, ATRX, RSF1, TP63, IKZF1, PDE1A, NEWENTRY, ZIC1, CD34,
CDH13, HOXB7, RAF1, TNFRSF8, CGB3, SLC29A1, IGF2, CPT1A, FLT3, EGFL7, CCR5, TNFRSF1B, DRD1, CDKN1B, CLRN3, TIMP3, OCLN, TNFSF13B, SLC28A1, GRK2, DIABLO, MXD3, IGHV4-39, FGFR2, IMPDH1,
XRCC3, MIF, OAS1, MTOR, KRT5, REV1, CAT, FHIT, PRDX4, CYP19A1, ABCB11, CDH1, ABCC1, RAB25, MBL2, IFNL4, ITGA2, TRIM33, GPC3, CXCL8, SERPINI1, DRD2, CLDN5, SLC6A3, STAT4,
GIPC1, NAA10, LEPR, DSC3, PARP1, REV3L, TET2, ETV6, FOSL1, DEFB1, MIR661, ICOSLG, IL1R1, TNFRSF10B, NEFH, MAD2L1, FGF23, SELE, APP, FPR1, IQGAP1, MEFV, DKK1, ADAMTS1, DHX58,
MDM4, ITGAV, FAP, APLN, DAP, MC4R, IGBP1, FN1, TCIM, CD36, CD52, ADAM12, MMP2, IL4R, F2RL1, TH, CCL5, S100B, AHSG, BGN, ANXA5, KLF4, RUVBL1, IBSP, PTHLH,
TLR8, CRY1, PLCB1, DDX43, EPCAM, CDKN1C, FTO, CHEK2, MAP1LC3B, FSCN1, IL4, CTNNB1, CST3, BIRC5, MMAB, GCK, SIGLEC7, JUN, MDM2, GSTM3, SLC23A1, EPHA4, PITX2, MIR3151, HSPA1B,
XIAP, ITPA, SLC16A4, GSN, FLI1, TGFBR3, IRF5, SERPINE1, CCNE1, CRKL, TNNT2, CA9, RASSF1, DAP3, UBR5, PRKCA, SFRP1, EZH2, RAD23B, LMNA, GATA3, PLA2G2A, IFNGR1, SERPINA5, VASH1,
ARMS2, KLK2, CD4, PIK3R1, CRK, NPR3, FXN, MNT, ANGPT1, APOH, KISS1R, AFDN, MIRLET7A1, HLA-B, IL17A, XDH, KPNA2, TNK2, PCCB, ESPL1, BRCA2, SLC6A4, CASP3, SAFB, IRAK3,
CFH, GABRA3, CDK5, CSK, MYCN, ST8SIA1, PML, PAX3, ACE, SLC3A2, WWOX, ASNS, REN, GSTP1, B2M, MT1F, POU5F1, LEP, TPMT, CD86, GGCT, NUP98, GPX1, ZRSR2, DAPK1,
JAZF1, LCK, PPARG, IL7R, HSPA1L, IGH, HTR2A, ACE2, MUC1, TNF, NECTIN1, TSC2, CYP3A4, PHF1, MIR20A, RB1CC1, EZR, IGFBP3, DDC, CD24, HTR1A, PROC, AMACR, AICDA, MMP13,
IGF1, CSNK2A1, ARID5B, ID1, NANOG, NOS2, TAL1, TCL1A, PIN1, XPO1, KAT2B, SFN, TNFRSF9, TMPRSS11A, ISCU, NPHS2, ENPP1, IGF1R, NUCLEOLIN, CARD8, KCNJ5, CCR2, MYD88, HPSE, GGH,
CXCL14, U2AF1, MAP2K2, TAAR6, CRLF2, SLC39A6, BAG1, PON1, TRAV24, MMP7, AHSP, SLC26A9, SPP1, APAF1, DPP4, PDE9A, CITED2, PSMD2, HSPA5, CDK6, NCR3, VKORC1, FCGR2B, ZNF296, AKT1,
MAPK3, FCN3, IL13RA2, SERPINB13, SOCS3, HTR3A, S100A7, AGT, CKAP4, MCM2, MKI67, ZNHIT3, RRM1, PIK3CG, PREX1, KLK6, KLK8, ADRB2, IGHA1, HMOX1, CRIPTO, NFKB1, CTLA4, SELP, SOCS7,
IL10, TAPBP, AGR2, EPAS1, PLIN1, SDF2, PPP2CA, PRNP, MIR181B1, SMS, DAG1, SLC46A1, TNFRSF14, HIF1A, SLC22A17, COL11A1, TTR, KMT2A, KDM5D, SPINK1, SPARC, BCL6, IREB2, MMUT, MUC16,
IKBKG, IL13, SF3B1, SERPINH1, TLR7, ATM, FASLG, MCAM, HLA-G, PROZ, KIR3DL1, AURKA, IL21, HLA-DRB1, CKS1B, MT2A, FGFR3, STK11, SERPINB9, MIR200C, TYRP1, ISG15, UGT1A9, SOX4, VTRNA2-1,
ATIC, TNFSF9, ADAM17, KIR2DS3, SLC4A1, NLRP2, XBP1, KLK5, COL1A1, E2F5, MIR125A, SLC22A1, IFITM3, SLC2A1, INS, AVP, RPL30, ABCB1, EMP1, FADS2, PLK1, NCOR2, PDE11A, GMNN, CTNND2,
ESR2, MMP11, FGF2, MMP25, NPHS1, ALOX5, MRE11, ARRB2, NEFL, FOXC1, DMBT1, COL3A1, EPO, IL3RA, IDUA, YWHAZ, CD81, GH1, F8, ERBB4, SFTPC, IGFBP7, BAX, TMPRSS2, TNFSF12,
GCSAM, CPB2, RAC1, PENK, SFTPD, XRCC4, PAX6, IL21R, GREM1, BCR, MUC20, SAA1, F5, TGFB1, CEMIP, RNASEL, KDR, CCN2, ACTR2, BCAR1, PLCG1, CDKN2A, MITF, PRTN3, ELANE
